Organism: Mus musculus
Source: miEAA, miRWalk GO mature

microRNAs (22):
- mmu-miR-136-5p
- mmu-miR-149-5p
- mmu-miR-17-5p
- mmu-miR-18a-5p
- mmu-miR-190a-5p
- mmu-miR-19b-3p
- mmu-miR-205-5p
- mmu-miR-20a-5p
- mmu-miR-214-3p
- mmu-miR-216a-5p
- mmu-miR-217-5p
- mmu-miR-21a-5p
- mmu-miR-223-3p
- mmu-miR-26a-5p
- mmu-miR-297a-5p
- mmu-miR-324-3p
- mmu-miR-340-5p
- mmu-miR-34b-5p
- mmu-miR-425-5p
- mmu-miR-486a-5p
- mmu-miR-758-3p
- mmu-miR-7b-5p

microRNA set: GO0007270 neuron neuron synaptic transmission
